glycine-tRNA ligase activity
Candida albicans SC5314, Gene Ontology annotations

Catalysis of the reaction: ATP + glycine + tRNA(Gly) = AMP + diphosphate + glycyl-tRNA(Gly).

Identifier: GO:0004820
Synonyms: glycyl-tRNA synthetase activity
Parent terms: is a aminoacyl-tRNA ligase activity
Aspect: molecular function
Evidence codes: IBA biological aspect of ancestor

Genes annotated directly (1):
- GRS1 (glycine--tRNA ligase): enables, IBA
